Organism: Homo sapiens
Source: MSigDB 2026.2.Hs, GO cellular component

Members (44):
LRP2, SMPD1, PRL, SFTPC, IL12A, GH2, GAS6, CTSK, JAK2, HEXA, PROS1, AP4E1, ASAH1, GH1, GALC, LRPAP1, NGF, CTSL, AP4S1, PRLR, IL12B, INS, B2M, CD63, SFTPB,
CTSD, LGMN, AP4M1, PTPN1, NAPSA, PGA5, CTSB, CTSS, ARSA, PDLIM4, APP, LNPEP, AP4B1, CTSH, PRF1, APOB, PGA3, CSH1, PGA4

Gene list: GOCC_ENDOSOME_LUMEN
endosome lumen
Exact source: GO:0031904
